Gene set: Plexin-like fold
Species: Homo sapiens
Database: Harmonizome dataset InterPro Predicted Protein Domain Annotations
Link: https://www.ebi.ac.uk/interpro/entry/IPR016201
Set type: protein domain
Association: protein-protein domain associations by sequence similarity to domain signatures
Measurement: association by computational motif search

Genes (44):
ATRN, ATRNL1, ITGB1, ITGB2, ITGB3, ITGB4, ITGB5, ITGB6, ITGB7, ITGB8, MEGF8, MET, MST1R, PLXDC1, PLXDC2, PLXNA1, PLXNA2, PLXNA3, PLXNA4, PLXNB1, PLXNB2, PLXNB3, PLXNC1, PLXND1, PTTG1IP,
SEMA3A, SEMA3B, SEMA3C, SEMA3D, SEMA3E, SEMA3F, SEMA3G, SEMA4A, SEMA4C, SEMA4D, SEMA4F, SEMA4G, SEMA5A, SEMA5B, SEMA6A, SEMA6B, SEMA6C, SEMA6D, SEMA7A
